mmu-miR-92a-3p
Mus musculus, RegNetwork

Targets (819):
Nfia, Zfp280d, A630012P03Rik, Oaz3, Chmp7, Mafg, Sdk1, Bcat2, Pip4k2c, Epha8, Prkar1a, Pkdcc, Zbtb34, Dag1, Atp2b3, Nlk, Gxylt1, Nfyc, Nrg1, Neurl1b, Ttc39b, Prdm16, Pias1, Pax3, Dgkg,
Nhlh2, Rgs3, Tanc2, Nfatc2ip, Adam19, Gpm6a, Prkab2, Ric1, Slx4, Mboat2, Itga6, Pank3, Npc1, Slc17a6, Nsmaf, Phlpp2, Sirt1, Fli1, Qki, Actl11, Dusp6, Cpeb1, Bach1, Gata2, Chga,
Slc25a32, Rbm19, Trip12, Synj1, Kcna1, Dcx, Tsc1, Nova1, Mycbp2, Dpp10, Mff, Adgrb3, Tmem229a, Cpeb2, Cdh10, Rev3l, Bahcc1, Lgalsl, Yipf4, Zfp276, Mmp16, Rbbp6, Npnt, Ccdc50, Cpeb3,
Arf1, Wasl, Tub, Rsbn1, Sobp, Fkbp1a, Snrk, Ncoa3, Anp32e, Ptpre, Pnisr, Foxp1, Syn2, Tssk6, Farp1, 5330439B14Rik, Ezh2, Tmcc1, Zdhhc5, Dnajc30, Ccar1, Ube2g1, Syne1, Ccnjl, Mup3,
Ikzf2, Fbxo28, Dkk3, Prpf40b, Gpatch8, Mier3, Ebag9, Otud4, Col1a2, Tagap1, Nck2, Cntn4, Tob2, Cxxc5, Myo18a, Fhl3, Sema3a, Gnaq, Plekha1, Lats1, Cnot4, Zc3h15, Adam10, Cebpa, Arrdc3,
Ugp2, Neurod1, Xylt2, Rbl2, Cbx7, Klhl29, Kcnd2, Gid4, Cnnm4, Braf, Aars1, Caln1, Grhl2, Pde10a, Dnajc4, Adcy3, Fryl, Zfhx3, Cntn1, Stard13, Scn8a, Arrdc4, Abhd13, Spata1, Eif4g2,
Kmt2e, Dnajc5b, Neto1, Actc1, Osbpl8, Pik3ca, Pdzd8, Pfkfb2, Socs5, Dclk2, Saxo6, Clec16a, Cdh8, Lrch1, Riok3, Dpy30, Edem3, Atxn3, Fbxl19, Arpp19, Rbm47, Per2, Gabra3, Slitrk5, Ro60,
Nsf, Ptpro, Jade1, Rfx7, Vti1a, Armc1, Foxp2, Naa15, Bsdc1, Ptprj, Col11a1, Smad6, Zfp384, G3bp2, Ibsp, Arhgef17, Trp63, Brms1l, Ppp1r9a, Pdzd2, Sim2, Cbln4, Tbc1d19, Ranbp9, Gpr173,
Mcl1, Lmo2, Rrbp1, Avl9, Pcolce2, Usp9x, Gramd1b, Acbd3, Rnf180, Tagap, Sox11, Hipk3, Rnf4, Adam23, Grp, Ldlrad4, Smad7, Fbxw2, Nfib, Galnt14, Fcho2, Zfp512b, Stx17, Sptbn4, Hgf,
Fam20c, Eif1, Luzp1, Styx, Mrpl33, Necap1, Fbxw7, Phtf2, Hbp1, Cplx1, Sp1, Fnbp4, Cd69, Rabgap1l, Zscan12, Lin54, Prkar2b, Josd1, Nefh, Gria3, Eif5b, Ing2, Herpud2, Sar1b, Ttpal,
Marchf1, Ccnl2, Robo1, Zfp148, Kif5b, Dmxl1, Stt3a, Sort1, Slc39a5, Lin28a, Rbfox2, Limch1, Wdfy3, Serpinf1, Tecpr2, Dsc2, Hhip, Hmx3, Rgs17, Zcchc2, Nptn, Asxl2, Chd9, Slc24a3, Atp11c,
Nudcd3, Arpc2, Vamp2, Ift56, Rbm27, Cracd, Ubash3b, Ube2z, B3galt2, Zfc3h1, Ccne2, Fasl, Fubp1, Ankrd44, Sbno1, Nol7, 9130221H12Rik, Cadm2, Slc6a1, Far1, Srpk2, Ptprd, Dcp1a, Aqp2, Phldb2,
Tmem87a, Ddx3x, Adamtsl1, Chrna6, Hand1, Itgav, Fstl1, Hnrnpa2b1, Nkrf, Btbd8, Tgif1, Pus7, Sgpp1, Chka, Smurf1, Plcl2, Dscaml1, Pcdh10, Wrnip1, Zbtb18, Gdf11, Isca1, Trio, Pik3cb, Nufip2,
Cep350, Angptl2, Cend1, Tnrc6b, Zfp827, Slc30a4, Dock9, Lce3f, Bloc1s4, Ppp1r12c, Macir, Sbk1, Klhl18, Kalrn, Hnrnpa1, Zfhx4, Insig1, Tob1, Cic, Dusp10, Tor1aip2, Pitpnm2, Adk, Nckap5, Mtmr7,
Dab2ip, Cd2ap, Bgn, Rasgrp4, Dynlt3, Rad21, Hmga2, Sec24c, Golga1, Map3k20, Ano8, Cdkn1c, Klhdc10, Pax9, Slc45a3, Fbn2, Slc25a51, Fndc3b, Ube2w, Nkx2-3, Cep41, Prdm13, Ccnc, Srpra, Spryd4,
Megf10, Grk5, Fzd10, Dnajb9, Dock5, Kif3b, Pitpna, Zbtb37, Nol4l, Atg14, P3h3, Klf2, Mitf, Peak1, Stk16, Rps6ka4, BC057022, Mtf2, Dusp14, Rab3c, Pafah1b1, Zfp677, Qser1, Creb1, Foxn2,
Sun1, Tmem184b, Eloa, Cacna1c, Jade2, Hivep1, Slco6c1, Bcl11b, Greb1l, Slc32a1, Plekhm1, Syndig1, Pcsk5, Ppm1h, Tfdp2, Scn3a, Itprid2, Tbl1xr1, Esrrg, Itpr1, Tssk2, Vsnl1, Cpne8, Insyn2b, Prss23,
Eomes, Cnot2, Lats2, Mup4, Slc7a15, Fam135a, Fnip1, Frs2, Has2, Nfat5, Sgk1, Tnf, Cadm1, Mast4, Lrrc4, Fam76b, Nectin1, Nacc2, Serpinb9f, Tulp4, Alx4, Agps, Nrf1, Tia1, Sec24a,
Prr13, Col12a1, Ikzf1, Rhpn2, Ewsr1, Ulk1, Rfx1, Hmbox1, Bcl2l11, Alpk3, Hif1a, Myo10, C77370, Zbtb10, Gria1, Gap43, Col27a1, Csmd1, Tet2, Rnf103, Mblac2, Elk4, Rnf38, Gla, Jarid2,
Hecw1, Snn, Fosl2, Creb3l2, Azin1, Krt1, Evi5, Rap1b, Atxn1l, Mup20, Rfx6, Rassf3, Kat2b, Trhde, Lurap1l, Sertad3, Cxcl13, Oser1, Tead1, Erc2, Mtf1, Hand2, Ptar1, Myt1l, Kcnk10,
Kcnc4, Macf1, Ssbp3, Map2k4, Traf3, Morc3, Cog3, Araf, Cldn11, Bsn, Prelid1, Appl1, Sorbs2, H3f3b, Ndufa5, Nox4, Zfp654, Abat, Baz2b, Kmt5b, Lonrf3, Btg2, Runx1t1, Fbn1, Tpcn1,
Ddx3y, AI593442, Akt1, Clip4, Nsmf, Hoxc4, Polk, Cnep1r1, Sgk3, Plk2, Ski, Slc9a1, Adm, Glb1l2, Cask, Pip5k1c, Bcl11a, Has3, Snx2, Vezf1, Zfp521, Evx1, Med19, Prl, Atp8b1,
Elovl4, Dcaf8, Astn1, Ppp1r37, Ddit4, Herc2, Fhl2, Cfl2, Slc38a2, Sfxn1, Foxg1, Wwp2, Rab8b, Lhfpl3, Cttnbp2, Pcdh9, Tardbp, Rpl15, Hoxd10, Klf4, Gpr158, Sphk2, Opcml, Tent4b, Trak2,
Tent4a, Rgs7bp, Pik3r3, Sik1, Rnf44, Marchf8, Map1b, Hcn2, Top1, Grhl1, Kcnk3, Pitpnc1, Fmr1, Taf15, Egr2, Snx30, Gpc6, Tatdn1, Mtdh, Nsg1, 4632433K11Rik, Myh9, Tcf21, Ankib1, E2f3,
Upf2, Tef, Hycc2, Nsd3, Ptger4, Cdc14a, Stag2, Mir99ahg, Pgam1, Ccng2, Rufy1, Npas3, Rbpms2, Zbtb40, Rab14, Rab23, Adgra2, Jun, Vps54, Exoc5, Pa2g4, BC094916, Pfkfb4, Abcg4, 1810055G02Rik,
Skor1, Gpr137c, Arhgap29, Map4k5, Man2a1, Fbxo33, Ube2d3, Inpp4a, Lmbr1l, Tafa1, Glyr1, Myo5a, Syncrip, Sertad2, Dus2, Myo1b, Gnpda2, Itga5, Mfhas1, Crem, Fam110b, Ppip5k2, Aff4, Slc25a36, Sdc2,
Mill1, Cacna1h, Itga8, Calm3, Csmd3, Slc12a2, Desi1, Clcn3, Slc1a1, Dcbld1, Setd5, Igf1, Dcaf6, Slc16a9, Cdk16, Anxa3, Ergic2, Fmn2, Ppcs, Baz2a, Akap10, Robo2, Glce, Lin28b, S1pr1,
Ubqln3, Mafk, Zfp804a, Atrx, Slco5a1, Ndp, Prrc2b, Rprd2, Negr1, Pp2d1, Gpr85, Gpbp1l1, Fhip2a, Cacna1i, Fundc1, B230219D22Rik, Nherf2, Mpc1, Zfyve21, Plekha6, Scai, Tacc2, Mark1, Gpr180, Cdc42bpa,
Fnip2, Sesn3, Usp39, Ptprk, Dennd4b, Gfpt2, Uqcrfs1, Dtx2, Erp29, Wdr26, Dhx30, Cdca7l, Slc41a1, Clk3, Pcgf3, Dbt, Fst, Tmem88, Phf3, Mmd, Tshb, Papola, Dock4, Golga4, Git2,
Ctnnbip1, Ark2n, Pikfyve, Hnrnpu, Sdc3, Ttc14, Mylip, Nomo1, Rbpj, Pcmtd1, Snx25, Hnf1b, Rab28, Nutf2, Nefm, Iqgap2, Twist1, Slc12a5, Golga7, Fhip1b, Ryr3, Pten, Hps6, Cops8, Chst7,
Il17rd, Zfpl1, Prps1, Adamtsl3, Bltp3a, Cdc42, Tbc1d12, Arid1b, Mgll, Zeb2, Sfmbt2, BC031353, Zfp287, Ankra2, Tbx3, Gpr21, Erbin, Cd209a, Satb2, Edem1, Ptpn14, Ptk2, Fry, Atp2a2, Pds5b,
Grm2, Chtf8, Ttc9, Cpsf6, Cops2, Daam1, Gramd2b, Dnmt3a, Gtf2a1, Lhfpl2, Bltp1, Pdgfd, Cald1, Snapc1, Thap11, Ypel2, Prc1, Zfp711, Med29, Epc2, Itgb3, Mpp1, Grm7, Pmepa1, Dsg1b,
Gata6, Zdhhc21, Usp28, Stk39, Ahcyl1, Snap91, Zfpm2, Lrrc8d, Osbpl9, Aatk, Gria4, Tcf4, Xrn1, Klhl14, Pramel3a, Naa50, Rap2c, Ibtk, Eps8
